Organism: Rattus norvegicus
Source: Rat Genome Database disease ontology annotations
Evidence codes: ISO sequence orthology; ISS sequence or structural similarity

Genes annotated directly (1):
- Elmod3 (ELMO domain containing 3): ISO from OMIM; ISO from ClinVar PMID:25741868; ISS from MouseDO

Disease: autosomal recessive nonsyndromic deafness 88
An autosomal recessive nonsyndromic deafness that has material basis in mutation in the ELMOD3 gene on chromosome 2p11.
Identifier: DOID:0110533
Synonyms: autosomal recessive deafness 88; AUTOSOMAL RECESSIVE NONSYNDROMIC HEARING LOSS 88; DFNB88
Parent terms: is a autosomal recessive nonsyndromic deafness
